GO term: ribosome
Species: Candida tropicalis MYA-3404
Database: Gene Ontology annotations
Description: An intracellular organelle, about 200 A in diameter, consisting of RNA and protein. It is the site of protein biosynthesis resulting from translation of messenger RNA (mRNA). It consists of two subunits, one large and one small, each containing only protein and RNA. Both the ribosome and its subunits are characterized by their sedimentation coefficients, expressed in Svedberg units (symbol: S). Hence, the prokaryotic ribosome (70S) comprises a large (50S) subunit and a small (30S) subunit, while the eukaryotic ribosome (80S) comprises a large (60S) subunit and a small (40S) subunit. Two sites on the ribosomal large subunit are involved in translation, namely the aminoacyl site (A site) and peptidyl site (P site). Ribosomes from prokaryotes, eukaryotes, mitochondria, and chloroplasts have characteristically distinct ribosomal proteins.
Identifier: GO:0005840
Parent terms: is a intracellular membraneless organelle
Child terms with annotated genes: organellar ribosome (2); cytosolic ribosome (1); ribosomal subunit (19)
Aspect: cellular component
Evidence codes: IEA electronic annotation

Genes annotated directly: located in, IEA (83):
- CTRG_00104 (mitochondrial 37S ribosomal protein uS17m)
- CTRG_00419 (mitochondrial 54S ribosomal protein bL32m)
- CTRG_00470 (mitochondrial 54S ribosomal protein uL22m)
- CTRG_00804 (mitochondrial 37S ribosomal protein bS21m)
- CTRG_00948 (mitochondrial 37S ribosomal protein uS15m)
- CTRG_01025 (mitochondrial 54S ribosomal protein uL3m)
- CTRG_01166 (mitochondrial 54S ribosomal protein uL16m)
- CTRG_01376 (mitochondrial 37S ribosomal protein MRPS8)
- CTRG_01448 (mitochondrial 54S ribosomal protein bL28m)
- CTRG_01463 (60S ribosomal protein eL31)
- CTRG_01707 (mitochondrial 54S ribosomal protein uL5m)
- CTRG_01738 (mitochondrial 54S ribosomal protein bL12m)
- CTRG_02237 (mitochondrial 54S ribosomal protein bL33m)
- CTRG_02654 (mitochondrial 37S ribosomal protein uS19m)
- CTRG_02731 (mitochondrial 37S ribosomal protein uS2m)
- CTRG_02893 (mitochondrial 37S ribosomal protein YmS18)
- CTRG_03076 (mitochondrial 37S ribosomal protein uS13m)
- CTRG_03083 (40S ribosomal protein uS14)
- CTRG_03301 (mitochondrial 37S ribosomal protein uS5m)
- CTRG_04270 (mitochondrial 37S ribosomal protein uS12m)
- CTRG_04455 (mitochondrial 54S ribosomal protein uL13m)
- CTRG_04487 (mitochondrial 54S ribosomal protein bL36m)
- CTRG_04574 (40S ribosomal uS8 domain-containing protein)
- CTRG_04721 (mitochondrial 37S ribosomal protein bS18m)
- CTRG_04883 (mitochondrial 37S ribosomal protein bS16m)
- CTRG_05235 (mitochondrial 54S ribosomal protein uL14m)
- CTRG_05254 (mitochondrial 54S ribosomal protein bL34m)
- CTRG_05603 (mitochondrial 37S ribosomal protein uS10m)
- CTRG_06131 (mitochondrial 37S ribosomal protein uS7m)
- CTRG_06189 (mitochondrial 54S ribosomal protein uL2m)
- IMG2 (mitochondrial 54S ribosomal protein mL49)
- MRP17 (mitochondrial 37S ribosomal protein bS6m)
- MRP2 (mitochondrial 37S ribosomal protein uS14m)
- MRP20 (mitochondrial 54S ribosomal protein uL23m)
- MRP7 (mitochondrial 54S ribosomal protein bL27m)
- MRPL19 (mitochondrial 54S ribosomal protein uL11m)
- MRPL6 (mitochondrial 54S ribosomal protein uL6m)
- MRPL8 (mitochondrial 54S ribosomal protein bL17m)
- MRPS9 (mitochondrial 37S ribosomal protein uS9m)
- RPL10 (60S ribosomal protein uL16)
- RPL11 (60S ribosomal protein uL5)
- RPL12 (60S ribosomal protein uL11)
- RPL13 (60S ribosomal protein eL13)
- RPL15A (60S ribosomal protein eL15)
- RPL16A (60S ribosomal protein uL13)
- RPL17B (60S ribosomal protein uL22)
- RPL18 (60S ribosomal protein eL18)
- RPL19A (60S ribosomal protein eL19)
- RPL20B (60S ribosomal protein eL20)
- RPL21A (60S ribosomal protein eL21)
- RPL23A (60S ribosomal protein uL14)
- RPL27A (60S ribosomal protein eL27)
- RPL28 (60S ribosomal protein uL15)
- RPL29 (60S ribosomal protein eL29)
- RPL3 (60S ribosomal protein uL3)
- RPL38 (60S ribosomal protein eL38)
- RPL40B (Rpl40bp)
- RPL4B (60S ribosomal protein uL4)
- RPL5 (60S ribosomal protein uL18)
- RPL9B (60S ribosomal protein uL6)
- RPP0 (60S ribosomal protein uL10)
- RPP1A (ribosomal protein P1)
- RPP1B (ribosomal protein P1 beta)
- RPP2B (ribosomal protein P2)
- RPS1 (40S ribosomal protein eS1)
- RPS12 (40S ribosomal protein eS12)
- RPS14B (40S ribosomal protein uS11)
- RPS15 (40S ribosomal protein uS19)
- RPS18 (40S ribosomal protein uS13)
- RPS20 (40S ribosomal protein uS10)
- RPS22A (40S ribosomal protein uS8)
- RPS23A (40S ribosomal protein uS12)
- RPS26A (40S ribosomal protein eS26)
- RPS27 (40S ribosomal eS27 domain-containing protein)
- RPS27A (40S ribosomal protein eS27)
- RPS3 (40S ribosomal protein uS3)
- RPS42 (40S ribosomal protein eS4)
- RPS5 (40S ribosomal protein uS7)
- RPS6A (40S ribosomal protein eS6)
- RPS7A (40S ribosomal protein eS7)
- RPS8A (40S ribosomal protein eS8)
- UBI3 (ubiquitin-ribosomal 40S subunit protein S31 fusion protein)
- YML6 (mitochondrial 54S ribosomal protein uL4m)

Further genes annotated to more specific terms (8):
- CIC1 (Cic1p)
- CTRG_01616 (uncharacterized protein)
- CTRG_03053 (mitochondrial 54S ribosomal protein uL29m)
- CTRG_03254 (mitochondrial 37S ribosomal protein mS23)
- MRPL10 (mitochondrial 54S ribosomal protein uL15m)
- MRPL33 (mitochondrial 54S ribosomal protein uL30m)
- RPL10A (60S ribosomal protein uL1)
- SUP35 (translation termination factor GTPase eRF3)
